Organism: Homo sapiens
Source: Enrichr library Rummagene transcription factors
Set type: gene sets mined from supplementary tables of open-access papers
Resource: https://rummagene.com/

Genes (84):
- XRCC6 (X-ray repair cross complementing 6)
- PRKDC (protein kinase, DNA-activated, catalytic subunit)
- UBE2I (ubiquitin conjugating enzyme E2 I)
- POLR2B (RNA polymerase II subunit B)
- GATAD2B (GATA zinc finger domain containing 2B)
- HNRNPR (heterogeneous nuclear ribonucleoprotein R)
- RBM14 (RNA binding motif protein 14)
- PYCARD (PYD and CARD domain containing)
- SARNP (SAP domain containing ribonucleoprotein)
- LMNB2 (lamin B2)
- NIPBL (NIPBL cohesin loading factor)
- RFC3 (replication factor C subunit 3)
- SETSIP (SET like protein)
- RPS13 (ribosomal protein S13)
- HSPA8 (heat shock protein family A (Hsp70) member 8)
- SERF2 (small EDRK-rich factor 2)
- SET (SET nuclear proto-oncogene)
- CEBPA (CCAAT enhancer binding protein alpha)
- PDS5B (PDS5 cohesin associated factor B)
- BAZ1B (bromodomain adjacent to zinc finger domain 1B)
- RNF168 (ring finger protein 168)
- SMARCD2 (SWI/SNF related BAF chromatin remodeling complex subunit D2)
- RIF1 (replication timing regulatory factor 1)
- EP300 (EP300 lysine acetyltransferase)
- CEBPG (CCAAT enhancer binding protein gamma)
- RBBP4 (RB binding protein 4, chromatin remodeling factor)
- RAN (RAN, member RAS oncogene family)
- CORO1A (coronin 1A)
- TRPS1 (transcriptional repressor GATA binding 1)
- CBFB (core-binding factor subunit beta)
- TPX2 (TPX2 microtubule nucleation factor)
- TCEA1 (transcription elongation factor A1)
- NSD2 (nuclear receptor binding SET domain protein 2)
- MOCOS (molybdenum cofactor sulfurase)
- NPM1 (nucleophosmin 1)
- NFATC1 (nuclear factor of activated T cells 1)
- CFL1 (cofilin 1)
- NUCKS1 (nuclear casein kinase and cyclin dependent kinase substrate 1)
- SMC2 (structural maintenance of chromosomes 2)
- DDX24 (DEAD-box helicase 24)
- SRSF3 (serine and arginine rich splicing factor 3)
- TBL1XR1 (TBL1X/Y related 1)
- ARID1A (AT-rich interaction domain 1A)
- HELLS (helicase, lymphoid specific)
- SNRPA (small nuclear ribonucleoprotein polypeptide A)
- MKI67 (marker of proliferation Ki-67)
- SMC3 (structural maintenance of chromosomes 3)
- MSH6 (mutS homolog 6)
- POGZ (pogo transposable element derived with ZNF domain)
- PHF14 (PHD finger protein 14)
- PCNP (PEST proteolytic signal containing nuclear protein)
- PPM1F (protein phosphatase, Mg2+/Mn2+ dependent 1F)
- RPS8 (ribosomal protein S8)
- ZNF638 (zinc finger protein 638)
- CEBPB (CCAAT enhancer binding protein beta)
- DNMT3B (DNA methyltransferase 3 beta)
- SUPT6H (SPT6 homolog, histone chaperone and transcription elongation factor)
- S100A4 (S100 calcium binding protein A4)
- PARP1 (poly(ADP-ribose) polymerase 1)
- TRIM24 (tripartite motif containing 24)
- KIFC1 (kinesin family member C1)
- GTF2I (general transcription factor IIi)
- SMARCA2 (SWI/SNF related BAF chromatin remodeling complex subunit ATPase 2)
- PCLAF (PCNA clamp associated factor)
- HMGA1 (high mobility group AT-hook 1)
- PNN (pinin, desmosome associated protein)
- TAF8 (TATA-box binding protein associated factor 8)
- SNRNP40 (small nuclear ribonucleoprotein U5 subunit 40)
- BRD3 (bromodomain containing 3)
- NIFK (nucleolar protein interacting with the FHA domain of MKI67)
- MAX (MYC associated transcriptional regulator X)
- RBM14-RBM4 (RBM14-RBM4 readthrough)
- HNRNPH1 (heterogeneous nuclear ribonucleoprotein H1)
- SF3A1 (splicing factor 3a subunit 1)
- RREB1 (ras responsive element binding protein 1)
- MYBBP1A (MYB binding protein 1a)
- DPF2 (double PHD fingers 2)
- RPL7A (ribosomal protein L7a)
- ZMYM4 (zinc finger MYM-type containing 4)
- LBR (lamin B receptor)
- IKZF1 (IKAROS family zinc finger 1)
- POLR2A (RNA polymerase II subunit A)
- TARDBP (TAR DNA binding protein)
- ZRANB2 (zinc finger RANBP2-type containing 2)

Gene set: PMC8550965-41375 2021 1235 MOESM2 ESM.xlsx-HNT-34 CEBPA-Gene Names CEBPA
Study: PMC8550965
